Disease: prion disease
Species: Danio rerio
Database: Alliance of Genome Resources disease annotations
Description: A brain disease that is characterized by brain damage resulting from the abnormal folding, clumping and accumulation of cellular proteins in the brain induced by prion proteins.
Identifier: DOID:649
Synonyms: Prion-Associated Disorders; prion disease pathway; prion diseases; Prion Induced Disorder; Prion-Induced Disorders; Prion Protein Disease
Parent terms: is a neurodegenerative disease; is a Central Nervous System Infections; is a brain disease
Child terms with annotated genes: fatal familial insomnia (5); Huntington's disease-like 1 (1); Creutzfeldt-Jakob disease (29); Gerstmann-Straussler-Scheinker syndrome (2); kuru (1)
Evidence codes: IEA electronic annotation

Associated genes (4):
- prnpa (prion protein a (Kanno blood group)): implicated via orthology, IEA based on PRNP (Hsa), Prnp (Mmu)
- prnpb (prion protein b): implicated via orthology, IEA based on Prnp (Mmu)
- sod1 (superoxide dismutase 1, soluble): implicated via orthology, IEA based on SOD1 (Hsa)
- usp14 (ubiquitin specific peptidase 14 (tRNA-guanine transglycosylase)): implicated via orthology, IEA based on UBP6 (Sce)

Further genes annotated to more specific terms (28):
eif2ak2, galca, galcb, gucy1b1, mapta, maptb, mhc2d8.45b1, mhc2dab, mhc2dbb, mhc2dcb, mhc2dgb, mir146a, nefla, neflb, ptgs1, ptgs2a, ptgs2b, s100b, serpina1, serpina1l, serpina7, si:ch211-186e20.7, stx1a, ywhag1, ywhag2,
zgc:113828, zgc:174259, zgc:174260
